Gene list: HP_YELLOW_WHITE_MACULAR_LESION
Species: Homo sapiens
Database: MSigDB 2026.2.Hs, Human Phenotype Ontology
Description: Yellow/white macular lesion. A type of white and/or yellow lesion located anywhere within the macula. These lesions can be flat or raised and can vary in size from very small to bigger. []
Exact source: HP:0030500

Members (23):
- PROM1 (prominin 1)
- TIMP3 (TIMP metallopeptidase inhibitor 3)
- CYP27A1 (cytochrome P450 family 27 subfamily A member 1)
- CFHR1 (complement factor H related 1)
- CFI (complement factor I)
- CFH (complement factor H)
- PRPH2 (peripherin 2)
- UNC119 (unc-119 lipid binding chaperone)
- CLN3 (CLN3 lysosomal/endosomal transmembrane protein, battenin)
- ALDH3A2 (aldehyde dehydrogenase 3 family member A2)
- ABCA4 (ATP binding cassette subfamily A member 4)
- SACS (sacsin molecular chaperone)
- EFEMP1 (EGF-like fibulin extracellular matrix protein 1)
- HMCN1 (hemicentin 1)
- BEST1 (bestrophin 1)
- ELOVL4 (ELOVL fatty acid elongase 4)
- CFHR3 (complement factor H related 3)
- PDGFRB (platelet derived growth factor receptor beta)
- CNGB3 (cyclic nucleotide gated channel subunit beta 3)
- HGSNAT (heparan-alpha-glucosaminide N-acetyltransferase)
- IMPG1 (interphotoreceptor matrix proteoglycan 1)
- APOE (apolipoprotein E)
- IMPG2 (interphotoreceptor matrix proteoglycan 2)
